Disease: Spondyloepimetaphyseal Dysplasia, Faden-Alkuraya Type
Species: Rattus norvegicus
Database: Rat Genome Database disease ontology annotations
Identifier: DOID:9007161
Synonyms: PROGRESSIVE SPONDYLOEPIMETAPHYSEAL DYSPLASIA-SHORT STATURE-SHORT FOURTH METATARSALS-INTELLECTUAL DISABILITY SYNDROME; progressive spondyloepimetaphyseal dysplasia, with short stature, facial dysmorphism, short fourth metatarsals, and mental retardation, with or without craniosynostosis; RSPRY1-RELATED CONDITION; SEMDFA
Parent terms: is a spondyloepimetaphyseal dysplasia; is a intellectual disability; is a Growth Disorders; is a Craniofacial Abnormalities
Evidence codes: ISO sequence orthology

Genes annotated directly (1):
- Rspry1 (ring finger and SPRY domain containing 1): ISO from OMIM; ISO from ClinVar PMID:25741868
